Organism: Macaca mulatta
Source: Gene Ontology annotations
Aspect: biological process
Evidence codes: IBA biological aspect of ancestor; IEA electronic annotation; ISS sequence or structural similarity

Genes annotated directly (2):
- PPARG (peroxisome proliferator activated receptor gamma): involved in, ISS
- A0A1D5RJ78: involved in, IBA

Genes annotated directly: involved in, IBA; IEA (4):
- FBXW7 (F-box and WD repeat domain containing 7)
- PPP1CB (protein phosphatase 1 catalytic subunit beta)
- OPN4 (opsin 4)
- PPP1CC (protein phosphatase 1 catalytic subunit gamma)

Genes annotated directly: involved in, IEA (49):
PROX1 CRY1 RORB HNF4A CLOCK PRKAA1 DDB1 PPARA HDAC3 PML NR1D2 CRY2 GSK3B EZH2 USP9X FBXL21 PPP1CA PRKAA2 PRKDC TARDBP SRRD TIMELESS KDM2A NONO ADCY1
SPSB4 ATG7 CCAR2 FBXL3 SFPQ CSNK1E HNRNPD NOCT PPARGC1A DRD4 MTOR RORA CDK1 TOP2A MAPK9 PER1 BTRC USP7 PRKCG SIAH2 NR1D1 PSPC1 UBE3A ID2

Further genes annotated to more specific terms (27):
CIPC, PER3, ADA, CRTC1, SIK1, NKX2-1, ADRB1, THRAP3, KAT5, FBXW11, PDE6B, FXR1, PTGDS, PASD1, GNA11, TP53, USP2, CHRM1, OPN5, PIWIL2, PER2, BMAL1, HCRTR2, KCNA2, ATOH7,
NLGN1, BMAL2

GO term: regulation of circadian rhythm
Any process that modulates the frequency, rate or extent of a circadian rhythm. A circadian rhythm is a biological process in an organism that recurs with a regularity of approximately 24 hours.
Identifier: GO:0042752
Parent terms: is a regulation of biological process
Regulates: regulates circadian rhythm
Child terms with annotated genes: entrainment of circadian clock (19); regulation of circadian sleep/wake cycle (9); positive regulation of circadian rhythm (10); negative regulation of circadian rhythm (6); regulation of locomotor rhythm (1)
